ICD10:D817
Homo sapiens, DISEASES (Jensen lab), knowledge channel; confidence from 1 to 5

Genes annotated directly: confidence 5, MedlinePlus (4):
RFXANK, CIITA, RFXAP, RFX5
